Phenotype: lethality at weaning, complete penetrance
Species: Mus musculus
Database: Mouse Genome Informatics, Mammalian Phenotype annotations of single-gene genotypes
Description: premature death at weaning age of all organisms of a given genotype in a population, often due to the inability to make the transition to solid food
Identifier: MP:0011083
Synonyms: complete lethality at weaning
Parent terms: is a lethality at weaning

Genes whose perturbation gives this phenotype (50):
- Ednrb (endothelin receptor type B): Ednrb<s-Btlr>/Ednrb<s-Btlr>; Ednrb<tm1.1Nrd>/Ednrb<tm1.1Nrd> PMID:26240367
- Grid2 (glutamate receptor, ionotropic, delta 2): Grid2<Lc-J>/Grid2<Lc-J> PMID:9271665
- Slc5a1 (solute carrier family 5 (sodium/glucose cotransporter), member 1): Slc5a1<tm1.1Koep>/Slc5a1<tm1.1Koep> PMID:22124465
- Neb (nebulin): Neb<tm1Slbt>/Neb<tm1Slbt> PMID:16902413
- Gabrg2 (gamma-aminobutyric acid type A receptor, subunit gamma 2): Gabrg2<tm1.1(Gabrg2)Wwis>/Gabrg2<tm1.1(Gabrg2)Wwis> PMID:23457547
- Syt2 (synaptotagmin II): Syt2<tm1Sud>/Syt2<tm1Sud> PMID:17192432
- Itpr1 (inositol 1,4,5-trisphosphate receptor 1): Itpr1<opt>/Itpr1<opt> PMID:8530061
- Ercc1 (excision repair cross-complementing rodent repair deficiency, complementation group 1): Ercc1<tm1Jhjh>/Ercc1<tm1Jhjh> PMID:15280420
- Atp8a2 (ATPase, aminophospholipid transporter-like, class I, type 8A, member 2): Atp8a2<wl>/Atp8a2<wl>
- Gabrb3 (GABRB3, gamma-aminobutyric acid type A receptor subunit beta 3): Gabrb3<tm2.2Geh>/Gabrb3<tm2.2Geh> PMID:17927825
- Mmp14 (matrix metallopeptidase 14 (membrane-inserted)): Mmp14<tm1Ktry>/Mmp14<tm1Ktry> PMID:10737763
- Dbi (diazepam binding inhibitor): Dbi<tm1Smdp>/Dbi<tm1Smdp> PMID:21106527
- Reln (reelin): Reln<rl>/Reln<rl> PMID:24539699
- Slc17a7 (solute carrier family 17 (sodium-dependent inorganic phosphate cotransporter), member 7): Slc17a7<tm1Bros>/Slc17a7<tm1Bros> PMID:15103023
- Relb (Relb proto-oncogene, NFKB subunit): Relb<shep>/Relb<shep>
- Stambp (STAM binding protein): Stambp<tm1Sug>/Stambp<tm1Sug> PMID:11713295
- Zfp423 (zinc finger protein 423): Zfp423<nur12>/Zfp423<nur12> PMID:12955145; Zfp423<tm1Reed>/Zfp423<tm1Reed> PMID:17521568
- psrt: psrt<1R>/psrt<1R> PMID:11792855; psrt<2R>/psrt<2R> PMID:11792855
- Cntn1 (contactin 1): Cntn1<m1J>/Cntn1<m1J> PMID:22242131
- Hoxa2 (homeobox A2): Hoxa2<tm1Fmr>/Hoxa2<tm1Fmr> PMID:12412013
- Tmeff2 (transmembrane protein with EGF-like and two follistatin-like domains 2): Tmeff2<tm1Fawa>/Tmeff2<tm1Fawa> PMID:22828515
- Fgfr3 (fibroblast growth factor receptor 3): Fgfr3<tm3Cxd>/Fgfr3<tm3Cxd> PMID:10587515; Fgfr3<tm5Cxd>/Fgfr3<tm5Cxd> PMID:11181569
- Tshr (thyroid stimulating hormone receptor): Tshr<tm1Rmar>/Tshr<tm1Rmar> PMID:12432094
- Foxp3 (forkhead box P3): Foxp3<sf>/Y PMID:2320565
- Ercc4 (excision repair cross-complementing rodent repair deficiency, complementation group 4): Ercc4<tm1Fwa>/Ercc4<tm1Fwa> PMID:14729965
- Dab1 (disabled 1): Dab1<scm-5J>/Dab1<scm-5J>
- Dnah5 (dynein, axonemal, heavy chain 5): Dnah5<hlb612>/Dnah5<hlb612> PMID:18037990
- fa (falter): fa/fa
- Cacna1a (calcium channel, voltage-dependent, P/Q type, alpha 1A subunit): Cacna1a<tm1(CACNA1A)Ttan>/Cacna1a<tm1(CACNA1A)Ttan> PMID:17188510; Cacna1a<tm2(CACNA1A)Ttan>/Cacna1a<tm2(CACNA1A)Ttan> PMID:17188510; Cacna1a<tm1.1(CACNA1A)Ttan>/Cacna1a<tm1.1(CACNA1A)Ttan> PMID:17188510; 1 more
- Elp2 (elongator acetyltransferase complex subunit 2): Elp2<em2Bjw>/Elp2<em2Bjw> PMID:33976153
- tbyl: tbyl/tbyl
- Pmp22 (peripheral myelin protein 22): Pmp22<Tr>/Pmp22<+> PMID:24539699
- Dph1 (diphthamide biosynthesis 1): Dph1<tm2Bhr>/Dph1<tm2Bhr> PMID:24895408
- Sirt6 (sirtuin 6): Sirt6<tm1Fwa>/Sirt6<tm1Fwa> PMID:16439206
- Myo5a (myosin VA): Myo5a<d-nBtlr>/Myo5a<d-nBtlr>; Myo5a<d-n2Btlr>/Myo5a<d-n2Btlr>; Myo5a<d-l35J>/Myo5a<d-l35J>
- Egr2 (early growth response 2): Egr2<tm4Pch>/Egr2<tm4Pch> PMID:18524893
- Bcl11b (B cell leukemia/lymphoma 11B): Bcl11b<m1Jpk>/Bcl11b<tm1Jpk> PMID:23727454
- Tarbp2 (TARBP2, RISC loading complex RNA binding subunit): Tarbp2<tm1Reb>/Tarbp2<tm1Reb> PMID:10369260
- Tgfb1 (transforming growth factor, beta 1): Tgfb1<tm1Doe>/Tgfb1<tm1Doe> PMID:1436033
- Psap (prosaposin): Psap<tm1Suz>/Psap<tm1Suz> PMID:8776585
- Pax5 (paired box 5): Pax5<tm1Mbu>/Pax5<tm1Mbu> PMID:11420047; Pax5<tm3.1Mbu>/Pax5<tm3.1Mbu> PMID:11420047
- Dock1 (dedicator of cytokinesis 1): Dock1<tm1Jfco>/Dock1<tm1Jfco> PMID:18820033
- scrny: scrny/scrny
- Scn1b (sodium channel, voltage-gated, type I, beta): Scn1b<tm1Isom>/Scn1b<tm1Isom> PMID:15102918
- Pax8 (paired box 8): Pax8<tm1(cre)Mbu>/Pax8<tm1(cre)Mbu> PMID:12435636; Pax8<tm1Pgr>/Pax8<tm1Pgr> PMID:17082261
- Cntnap1 (contactin associated protein-like 1): Cntnap1<shm>/Cntnap1<shm> PMID:19816196
- Plp1 (proteolipid protein (myelin) 1): Plp1<jp-4J>/Y PMID:9215879
- Ctsd (cathepsin D): Ctsd<m1J>/Ctsd<m1J>
- Stat1 (signal transducer and activator of transcription 1): Stat1<tm1Dlv>/Stat1<tm1Dlv> PMID:8608598
- Tal2 (T cell acute lymphocytic leukemia 2): Tal2<tm1Thr>/Tal2<tm1Thr> PMID:11071772
